# JUN (Jun proto-oncogene, AP-1 transcription factor subunit) (part 5 of 5)

Organism: Homo sapiens
Source: TFLink, small- and large-scale evidence

Targets, continued:
SPINT1, SPINT2, SPIRE1, SPIRE2, SPMAP1, SPMAP2L, SPMIP3, SPMIP4, SPMIP5, SPMIP6, SPMIP8, SPMIP9, SPN, SPNS1, SPNS2, SPNS3, SPO11, SPOCD1, SPOCK1, SPOCK2, SPOCK3, SPON2, SPOP, SPOPL, SPOUT1,
SPP1, SPPL2A, SPPL2B, SPPL3, SPR, SPRED1, SPRED2, SPRED3, SPRING, SPRR1A, SPRR1B, SPRR2A, SPRR2D, SPRR3, SPRTN, SPRY1, SPRY2, SPRY4, SPRYD3, SPRYD4, SPRYD7, SPSB1, SPSB2, SPSB3, SPSB4,
SPTA1, SPTAN1, SPTB, SPTBN1, SPTBN2, SPTBN4, SPTBN5, SPTLC1, SPTLC2, SPTLC3, SPTSSA, SPTSSB, SPTY2D1, SPX, SQLE, SQOR, SQSTM1, SRA1, SRARP, SRBD1, SRC, SRCAP, SRCIN1, SRD5A1, SRD5A3,
SREBF1, SREBF2, SREK1, SREK1IP1, SRF, SRFBP1, SRGAP1, SRGAP2, SRGAP2B, SRGAP2C, SRGAP3, SRGN, SRI, SRM, SRMS, SRP14, SRP19, SRP54, SRP68, SRP72, SRP9, SRPK1, SRPK2, SRPK3, SRPRA,
SRPRB, SRPX2, SRR, SRRD, SRRM1, SRRM2, SRRM3, SRRM5, SRRT, SRSF1, SRSF10, SRSF11, SRSF12, SRSF2, SRSF3, SRSF4, SRSF5, SRSF6, SRSF7, SRSF8, SRSF9, SRXN1, SS18, SS18L1, SS18L2,
SSB, SSBP1, SSBP2, SSBP3, SSBP4, SSC4D, SSC5D, SSH1, SSH2, SSH3, SSMEM1, SSNA1, SSPN, SSPOP, SSR1, SSR2, SSR3, SSR4, SSRP1, SSTR1, SSTR2, SSTR4, SSTR5, SSU72, SSUH2,
SSX1, SSX2IP, ST13, ST14, ST18, ST20, ST3GAL1, ST3GAL2, ST3GAL3, ST3GAL4, ST3GAL5, ST3GAL6, ST6GAL1, ST6GAL2, ST6GALNAC1, ST6GALNAC2, ST6GALNAC3, ST6GALNAC4, ST6GALNAC6, ST7, ST7L, ST8SIA1, ST8SIA2, ST8SIA4, ST8SIA5,
STAB1, STAB2, STAC, STAC3, STAG1, STAG2, STAG3, STAM, STAM2, STAMBP, STAMBPL1, STAP2, STAR, STARD10, STARD13, STARD3, STARD3NL, STARD4, STARD5, STARD6, STARD7, STARD8, STARD9, STAT1, STAT2,
STAT3, STAT4, STAT5A, STAT5B, STAT6, STAU1, STAU2, STBD1, STC1, STC2, STEAP1, STEAP1B, STEAP2, STEAP3, STEAP4, STEEP1, STIL, STIM1, STIM2, STIMATE, STIMATE-MUSTN1, STING1, STIP1, STK10, STK11,
STK11IP, STK16, STK17A, STK17B, STK24, STK25, STK26, STK3, STK32A, STK32B, STK32C, STK33, STK35, STK36, STK38, STK38L, STK4, STK40, STKLD1, STMN1, STMN2, STMN3, STMN4, STMND1, STMP1,
STN1, STOM, STOML1, STOML2, STON1, STON2, STOX1, STOX2, STPG1, STPG2, STPG4, STRA6, STRADA, STRADB, STRAP, STRBP, STRC, STRIP1, STRIP2, STRN, STRN3, STRN4, STT3A, STT3B, STUB1,
STUM, STX10, STX11, STX12, STX16, STX16-NPEPL1, STX17, STX18, STX19, STX1A, STX1B, STX2, STX3, STX4, STX5, STX6, STX7, STX8, STXBP1, STXBP2, STXBP3, STXBP4, STXBP5, STXBP5L, STXBP6,
STYK1, STYX, STYXL1, STYXL2, SUB1, SUCLA2, SUCLG1, SUCLG2, SUCNR1, SUCO, SUDS3, SUFU, SUGCT, SUGP1, SUGP2, SUGT1, SULF1, SULF2, SULT1A1, SULT1B1, SULT1C2, SULT1C4, SULT1E1, SULT2A1, SULT2B1,
SULT4A1, SULT6B1, SUMF1, SUMF2, SUMO1, SUMO2, SUMO3, SUMO4, SUN1, SUN2, SUN3, SUOX, SUPT16H, SUPT20H, SUPT3H, SUPT4H1, SUPT5H, SUPT6H, SUPT7L, SUPV3L1, SURF1, SURF2, SURF4, SURF6, SUSD1,
SUSD2, SUSD3, SUSD4, SUSD5, SUSD6, SUV39H1, SUV39H2, SUZ12, SV2B, SVBP, SVEP1, SVIL, SVIP, SVOP, SVOPL, SWAP70, SWI5, SWSAP1, SWT1, SYAP1, SYBU, SYCE1L, SYCE2, SYCE3, SYCN,
SYCP1, SYCP2, SYCP2L, SYCP3, SYDE1, SYDE2, SYF2, SYK, SYMPK, SYN1, SYN3, SYNC, SYNCRIP, SYNDIG1, SYNE1, SYNE2, SYNE3, SYNE4, SYNGAP1, SYNGR1, SYNGR2, SYNGR3, SYNGR4, SYNJ1, SYNJ2,
SYNJ2BP, SYNJ2BP-COX16, SYNM, SYNPO, SYNPO2, SYNPO2L, SYNPR, SYNRG, SYP, SYPL1, SYPL2, SYS1, SYS1-DBNDD2, SYSRN, SYT1, SYT10, SYT11, SYT12, SYT13, SYT14, SYT15, SYT17, SYT2, SYT3, SYT4,
SYT5, SYT6, SYT7, SYT8, SYT9, SYTL1, SYTL2, SYTL3, SYTL4, SYTL5, SYVN1, SZRD1, SZT2, TAB1, TAB2, TAB3, TAC1, TACC1, TACC2, TACC3, TACO1, TACR1, TACR2, TACSTD2, TADA1,
TADA2B, TADA3, TAF1, TAF10, TAF11, TAF11L14, TAF12, TAF13, TAF15, TAF1A, TAF1B, TAF1C, TAF1D, TAF1L, TAF2, TAF3, TAF4, TAF4B, TAF5, TAF5L, TAF6, TAF6L, TAF7, TAF7L, TAF8,
TAF9, TAF9B, TAFA1, TAFA2, TAFA3, TAFA4, TAFA5, TAFAZZIN, TAGLN, TAGLN2, TAGLN3, TAL1, TALDO1, TAMALIN, TAMM41, TANC1, TANC2, TANGO2, TANGO6, TANK, TAOK1, TAOK2, TAOK3, TAP1, TAP2,
TAPBP, TAPBPL, TAPT1, TARBP1, TARBP2, TARDBP, TARS1, TARS2, TARS3, TAS1R1, TAS1R3, TAS2R1, TAS2R14, TAS2R5, TAS2R60, TASOR, TASOR2, TASP1, TATDN1, TATDN2, TATDN3, TAX1BP1, TAX1BP3, TBATA, TBC1D1,
TBC1D10A, TBC1D10B, TBC1D10C, TBC1D12, TBC1D13, TBC1D14, TBC1D15, TBC1D16, TBC1D17, TBC1D19, TBC1D2, TBC1D20, TBC1D21, TBC1D22A, TBC1D22B, TBC1D23, TBC1D24, TBC1D25, TBC1D26, TBC1D28, TBC1D2B, TBC1D30, TBC1D31, TBC1D32, TBC1D4,
TBC1D5, TBC1D7, TBC1D8, TBC1D8B, TBC1D9, TBC1D9B, TBCA, TBCB, TBCC, TBCCD1, TBCD, TBCE, TBCEL, TBCK, TBK1, TBKBP1, TBL1X, TBL1XR1, TBL1Y, TBL2, TBL3, TBP, TBPL1, TBPL2, TBR1,
TBX1, TBX10, TBX15, TBX18, TBX19, TBX2, TBX20, TBX21, TBX22, TBX3, TBX4, TBX6, TBXA2R, TBXAS1, TC2N, TCAF1, TCAF2C, TCAIM, TCAP, TCEA1, TCEA2, TCEA3, TCEAL1, TCEAL3, TCEAL4,
TCEAL7, TCEAL8, TCEAL9, TCEANC, TCEANC2, TCERG1, TCERG1L, TCF12, TCF19, TCF20, TCF21, TCF24, TCF25, TCF3, TCF4, TCF7, TCF7L1, TCF7L2, TCFL5, TCHH, TCHHL1, TCHP, TCIM, TCIRG1, TCL1A,
TCN1, TCN2, TCOF1, TCP1, TCP10L, TCP11, TCP11L1, TCP11L2, TCTA, TCTN1, TCTN2, TCTN3, TDG, TDH, TDO2, TDP1, TDP2, TDRD10, TDRD12, TDRD15, TDRD3, TDRD5, TDRD7, TDRD9, TDRKH,
TDRP, TEAD1, TEAD2, TEAD3, TEAD4, TEC, TECPR1, TECPR2, TECR, TECTB, TEDC1, TEDC2, TEF, TEFM, TEK, TEKT1, TEKT2, TEKT3, TEKT4, TEKTIP1, TELO2, TEN1, TENM1, TENM2, TENM3,
TENM4, TENT2, TENT4A, TENT4B, TENT5A, TENT5B, TENT5C, TENT5D, TEP1, TEPSIN, TERB1, TERF1, TERF2, TERF2IP, TERT, TES, TESC, TESK1, TESK2, TESMIN, TESPA1, TET1, TET2, TET3, TEX10,
TEX12, TEX14, TEX15, TEX19, TEX2, TEX22, TEX26, TEX261, TEX264, TEX29, TEX30, TEX38, TEX46, TEX48, TEX50, TEX52, TEX53, TEX55, TEX9, TF, TFAM, TFAP2A, TFAP2C, TFAP2D, TFAP2E,
TFAP4, TFB1M, TFB2M, TFCP2, TFCP2L1, TFDP1, TFDP2, TFE3, TFEB, TFEC, TFF1, TFF2, TFF3, TFG, TFIP11, TFPI, TFPI2, TFPT, TFR2, TFRC, TG, TGDS, TGFA, TGFB1, TGFB1I1,
TGFB2, TGFB3, TGFBI, TGFBR1, TGFBR2, TGFBR3, TGFBR3L, TGFBRAP1, TGIF1, TGIF2, TGIF2-RAB5IF, TGM1, TGM2, TGM5, TGM7, TGOLN2, TGS1, TH, THADA, THAP1, THAP10, THAP11, THAP12, THAP2, THAP3,
THAP4, THAP5, THAP6, THAP7, THAP8, THAP9, THBD, THBS1, THBS2, THBS3, THBS4, THEM4, THEM6, THEMIS2, THG1L, THNSL1, THNSL2, THOC1, THOC2, THOC3, THOC5, THOC6, THOC7, THOP1, THPO,
THRA, THRAP3, THRB, THSD1, THSD4, THSD7A, THSD7B, THSD8, THTPA, THUMPD1, THUMPD2, THUMPD3, THYN1, TIA1, TIAL1, TIAM1, TIAM2, TICAM1, TICAM2, TICRR, TIE1, TIFA, TIFAB, TIGAR, TIGD1,
TIGD2, TIGD3, TIGD4, TIGD5, TIGD6, TIGD7, TIGIT, TIMCC, TIMD4, TIMELESS, TIMM10, TIMM10B, TIMM13, TIMM17A, TIMM17B, TIMM21, TIMM22, TIMM23, TIMM23B, TIMM29, TIMM44, TIMM50, TIMM8A, TIMM8B, TIMM9,
TIMMDC1, TIMP1, TIMP2, TIMP3, TINAG, TINAGL1, TINCR, TINF2, TIPARP, TIPE1, TIPE2, TIPE3, TIPIN, TIPRL, TIRAP, TJAP1, TJP1, TJP2, TJP3, TK1, TK2, TKFC, TKT, TLCD1, TLCD2,
TLCD3A, TLCD3B, TLCD4, TLCD4-RWDD3, TLCD5, TLDC2, TLE1, TLE2, TLE3, TLE4, TLE5, TLE6, TLK1, TLK2, TLL1, TLL2, TLN1, TLN2, TLNRD1, TLR1, TLR3, TLR4, TLR5, TLR6, TLR9,
TLX1, TLX2, TLX3, TM2D1, TM2D2, TM2D3, TM4SF1, TM4SF18, TM4SF19, TM4SF20, TM4SF4, TM4SF5, TM6SF1, TM6SF2, TM7SF2, TM7SF3, TM9SF1, TM9SF2, TM9SF3, TM9SF4, TMA16, TMA7, TMBIM1, TMBIM4, TMBIM6,
TMC1, TMC2, TMC4, TMC5, TMC6, TMC7, TMC8, TMCC1, TMCC2, TMCC3, TMCO1, TMCO2, TMCO4, TMCO5A, TMCO6, TMED1, TMED10, TMED2, TMED3, TMED4, TMED5, TMED6, TMED7, TMED8, TMED9,
TMEFF1, TMEFF2, TMEM100, TMEM101, TMEM102, TMEM105, TMEM106A, TMEM106B, TMEM106C, TMEM107, TMEM108, TMEM109, TMEM11, TMEM114, TMEM115, TMEM116, TMEM117, TMEM119, TMEM120A, TMEM120B, TMEM121, TMEM123, TMEM125, TMEM126A, TMEM126B,
TMEM127, TMEM128, TMEM129, TMEM130, TMEM131, TMEM131L, TMEM132A, TMEM132B, TMEM134, TMEM135, TMEM138, TMEM140, TMEM141, TMEM143, TMEM144, TMEM145, TMEM147, TMEM14A, TMEM14B, TMEM14C, TMEM150A, TMEM150B, TMEM150C, TMEM151A, TMEM154,
TMEM156, TMEM158, TMEM160, TMEM161A, TMEM161B, TMEM163, TMEM164, TMEM165, TMEM167A, TMEM167B, TMEM168, TMEM169, TMEM17, TMEM170A, TMEM170B, TMEM171, TMEM175, TMEM177, TMEM178A, TMEM178B, TMEM179, TMEM179B, TMEM18, TMEM181, TMEM182,
TMEM183A, TMEM184A, TMEM184B, TMEM184C, TMEM185A, TMEM185B, TMEM186, TMEM187, TMEM190, TMEM191B, TMEM191C, TMEM192, TMEM196, TMEM198, TMEM200A, TMEM200B, TMEM200C, TMEM201, TMEM203, TMEM204, TMEM205, TMEM208, TMEM209, TMEM210, TMEM212,
TMEM214, TMEM216, TMEM217, TMEM218, TMEM219, TMEM220, TMEM221, TMEM222, TMEM223, TMEM229A, TMEM229B, TMEM230, TMEM231, TMEM232, TMEM233, TMEM234, TMEM237, TMEM238, TMEM238L, TMEM239, TMEM242, TMEM243, TMEM245, TMEM247, TMEM248,
TMEM25, TMEM250, TMEM253, TMEM254, TMEM255B, TMEM256, TMEM256-PLSCR3, TMEM258, TMEM259, TMEM260, TMEM263, TMEM265, TMEM266, TMEM267, TMEM268, TMEM269, TMEM271, TMEM272, TMEM275, TMEM33, TMEM35B, TMEM37, TMEM38A, TMEM38B, TMEM39A,
TMEM39B, TMEM40, TMEM41A, TMEM41B, TMEM42, TMEM43, TMEM44, TMEM45A, TMEM47, TMEM50A, TMEM50B, TMEM51, TMEM52, TMEM52B, TMEM53, TMEM54, TMEM59, TMEM59L, TMEM60, TMEM61, TMEM62, TMEM63A, TMEM63B, TMEM63C, TMEM64,
TMEM65, TMEM67, TMEM68, TMEM69, TMEM70, TMEM71, TMEM72, TMEM74, TMEM74B, TMEM79, TMEM80, TMEM82, TMEM86A, TMEM86B, TMEM87A, TMEM87B, TMEM8B, TMEM9, TMEM91, TMEM92, TMEM94, TMEM95, TMEM97, TMEM98, TMEM9B,
TMF1, TMIE, TMIGD3, TMLHE, TMOD1, TMOD2, TMOD3, TMOD4, TMPO, TMPPE, TMPRSS11D, TMPRSS11E, TMPRSS11F, TMPRSS12, TMPRSS13, TMPRSS15, TMPRSS2, TMPRSS3, TMPRSS4, TMPRSS9, TMSB10, TMSB15A, TMSB15B, TMSB4X, TMSB4Y,
TMT1A, TMT1B, TMTC1, TMTC2, TMTC3, TMTC4, TMUB1, TMUB2, TMX1, TMX2, TMX3, TMX4, TNC, TNF, TNFAIP1, TNFAIP2, TNFAIP3, TNFAIP6, TNFAIP8, TNFRSF10A, TNFRSF10B, TNFRSF10C, TNFRSF10D, TNFRSF11A, TNFRSF11B,
TNFRSF12A, TNFRSF13B, TNFRSF13C, TNFRSF14, TNFRSF18, TNFRSF19, TNFRSF1A, TNFRSF1B, TNFRSF21, TNFRSF25, TNFRSF4, TNFRSF6B, TNFRSF8, TNFRSF9, TNFSF10, TNFSF12, TNFSF13, TNFSF13B, TNFSF14, TNFSF15, TNFSF18, TNFSF4, TNFSF8, TNFSF9, TNIK,
TNIP1, TNIP2, TNIP3, TNK1, TNK2, TNKS, TNKS2, TNNC1, TNNC2, TNNI3, TNNI3K, TNNT1, TNNT2, TNNT3, TNPO1, TNPO2, TNPO3, TNRC18, TNRC6A, TNRC6B, TNRC6C, TNS1, TNS2, TNS3, TNS4,
TNXB, TOB1, TOB2, TOE1, TOGARAM1, TOGARAM2, TOLLIP, TOM1, TOM1L1, TOM1L2, TOMM20, TOMM20L, TOMM22, TOMM34, TOMM40, TOMM40L, TOMM5, TOMM6, TOMM7, TOMM70, TONSL, TOP1, TOP1MT, TOP2A, TOP2B,
TOP3A, TOP3B, TOP6BL, TOPAZ1, TOPBP1, TOPORS, TOR1A, TOR1AIP1, TOR1AIP2, TOR1B, TOR2A, TOR3A, TOR4A, TOX, TOX2, TOX3, TOX4, TP53, TP53BP1, TP53BP2, TP53I11, TP53I13, TP53I3, TP53INP1, TP53INP2,
TP53RK, TP53TG5, TP63, TP73, TPBG, TPCN1, TPCN2, TPD52, TPD52L1, TPD52L2, TPGS1, TPGS2, TPH2, TPI1, TPK1, TPM1, TPM2, TPM3, TPM4, TPMT, TPO, TPP1, TPP2, TPPP, TPPP2,
TPPP3, TPR, TPRA1, TPRG1, TPRG1L, TPRKB, TPRN, TPSAB1, TPSB2, TPSD1, TPSG1, TPST1, TPST2, TPT1, TPX2, TRA2A, TRA2B, TRABD, TRABD2A, TRABD2B, TRAC, TRADD, TRAF1, TRAF2, TRAF3,
TRAF3IP2, TRAF3IP3, TRAF4, TRAF5, TRAF6, TRAF7, TRAFD1, TRAIP, TRAJ1, TRAJ2, TRAJ22, TRAJ23, TRAJ3, TRAJ34, TRAJ59, TRAJ6, TRAJ61, TRAJ7, TRAK1, TRAK2, TRAM1, TRAM1L1, TRAM2, TRANK1, TRAP1,
TRAPPC1, TRAPPC10, TRAPPC11, TRAPPC12, TRAPPC13, TRAPPC14, TRAPPC2, TRAPPC2B, TRAPPC2L, TRAPPC3, TRAPPC4, TRAPPC5, TRAPPC6A, TRAPPC6B, TRAPPC8, TRAPPC9, TRAT1, TRAV12-2, TRAV13-1, TRAV13-2, TRAV14DV4, TRAV17, TRAV18, TRAV2, TRAV24,
TRAV26-1, TRAV3, TRAV36DV7, TRAV39, TRAV40, TRAV41, TRAV8-2, TRAV8-4, TRAV8-6, TRAV9-2, TRBC1, TRBC2, TRBJ1-2, TRBJ1-3, TRBJ2-1, TRBJ2-2, TRBJ2-2P, TRBJ2-3, TRBJ2-4, TRBJ2-5, TRBJ2-6, TRBJ2-7, TRBV10-1, TRBV11-3, TRBV12-3,
TRBV12-4, TRBV13, TRBV14, TRBV15, TRBV2, TRBV20-1, TRBV20OR9-2, TRBV24-1, TRBV25-1, TRBV27, TRBV28, TRBV30, TRBV5-4, TRBV6-1, TRBV6-6, TRBV7-3, TRBV7-4, TRBV9, TRDJ2, TRDMT1, TRDV1, TREH, TREM1, TREML2, TREML4,
TRERF1, TREX1, TREX2, TRGJ1, TRGJP, TRGV1, TRGV11, TRGV2, TRGV3, TRGV4, TRGV5, TRGV9, TRHDE, TRIAP1, TRIB1, TRIB2, TRIB3, TRIL, TRIM11, TRIM13, TRIM14, TRIM15, TRIM16, TRIM16L, TRIM2,
TRIM21, TRIM22, TRIM23, TRIM24, TRIM25, TRIM26, TRIM27, TRIM28, TRIM29, TRIM3, TRIM31, TRIM32, TRIM33, TRIM34, TRIM35, TRIM36, TRIM37, TRIM38, TRIM39, TRIM4, TRIM40, TRIM41, TRIM44, TRIM45, TRIM46,
TRIM47, TRIM5, TRIM50, TRIM52, TRIM54, TRIM56, TRIM58, TRIM59, TRIM6, TRIM6-TRIM34, TRIM61, TRIM62, TRIM63, TRIM64B, TRIM64C, TRIM65, TRIM66, TRIM67, TRIM68, TRIM69, TRIM7, TRIM71, TRIM75, TRIM8, TRIM9,
TRIML2, TRIO, TRIOBP, TRIP10, TRIP11, TRIP12, TRIP13, TRIP4, TRIP6, TRIQK, TRIR, TRIT1, TRMO, TRMT1, TRMT10A, TRMT10B, TRMT10C, TRMT11, TRMT112, TRMT13, TRMT1L, TRMT2A, TRMT2B, TRMT44, TRMT5,
TRMT6, TRMT61A, TRMT61B, TRMT9B, TRMU, TRNAU1AP, TRNP1, TRNT1, TROAP, TRPA1, TRPC1, TRPC3, TRPC4, TRPC4AP, TRPC7, TRPM1, TRPM2, TRPM3, TRPM4, TRPM6, TRPM7, TRPM8, TRPS1, TRPT1, TRPV2,
TRPV3, TRPV4, TRRAP, TRUB1, TRUB2, TSACC, TSC1, TSC2, TSC22D1, TSC22D2, TSC22D3, TSC22D4, TSEN15, TSEN2, TSEN34, TSEN54, TSFM, TSG101, TSGA10, TSGA10IP, TSHB, TSHR, TSHZ1, TSHZ2, TSHZ3,
TSKU, TSLIG1, TSLIG2, TSLIG3A, TSLIG3B, TSLIG3C, TSLP, TSN, TSNARE1, TSNAX, TSNAX-DISC1, TSNAXIP1, TSPAN1, TSPAN10, TSPAN11, TSPAN12, TSPAN13, TSPAN14, TSPAN15, TSPAN16, TSPAN17, TSPAN18, TSPAN19, TSPAN2, TSPAN3,
TSPAN31, TSPAN33, TSPAN4, TSPAN5, TSPAN6, TSPAN7, TSPAN8, TSPAN9, TSPO, TSPO2, TSPOAP1, TSPYL1, TSPYL2, TSPYL4, TSPYL5, TSPYL6, TSR1, TSR2, TSR3, TSSC4, TSSK3, TSSK4, TSSK6, TST, TSTD2,
TSTD3P, TTBK1, TTBK2, TTC1, TTC12, TTC13, TTC14, TTC16, TTC17, TTC19, TTC21A, TTC21B, TTC22, TTC23, TTC23L, TTC24, TTC27, TTC28, TTC29, TTC3, TTC31, TTC32, TTC33, TTC34, TTC38,
TTC39A, TTC39B, TTC39C, TTC4, TTC5, TTC6, TTC7A, TTC7B, TTC8, TTC9, TTC9B, TTC9C, TTF1, TTF2, TTI1, TTI2, TTK, TTL, TTLL1, TTLL11, TTLL12, TTLL13, TTLL3, TTLL4, TTLL5,
TTLL6, TTLL7, TTLL9, TTN, TTPA, TTPAL, TTR, TTYH1, TTYH2, TTYH3, TUB, TUBA1A, TUBA1B, TUBA1C, TUBA4A, TUBA4B, TUBAL3, TUBB, TUBB1, TUBB2A, TUBB2B, TUBB3, TUBB4A, TUBB4B, TUBB6,
TUBB8, TUBD1, TUBE1, TUBG1, TUBG2, TUBGCP2, TUBGCP3, TUBGCP4, TUBGCP5, TUBGCP6, TUFM, TUFT1, TULP1, TULP2, TULP3, TULP4, TUNAR, TUSC1, TUSC2, TUSC3, TUT1, TUT4, TUT7, TVP23B, TVP23C,
TWF1, TWF2, TWIST1, TWIST2, TWNK, TWSG1, TXK, TXLNA, TXLNB, TXLNG, TXN, TXN2, TXNDC11, TXNDC12, TXNDC15, TXNDC16, TXNDC17, TXNDC2, TXNDC5, TXNDC8, TXNDC9, TXNIP, TXNL1, TXNL4A, TXNL4B,
TXNRD1, TXNRD2, TXNRD3, TYK2, TYMP, TYMS, TYRO3, TYROBP, TYRP1, TYSND1, TYW1, TYW1B, TYW2, TYW3, TYW5, TZMP1, U2AF1, U2AF1L4, U2AF2, U2SURP, UACA, UAP1, UAP1L1, UBA1, UBA2,
UBA3, UBA5, UBA52, UBA6, UBA7, UBAC1, UBAC2, UBALD1, UBALD2, UBAP1, UBAP1L, UBAP2, UBAP2L, UBASH3A, UBASH3B, UBB, UBC, UBE2A, UBE2B, UBE2C, UBE2D1, UBE2D2, UBE2D3, UBE2D4, UBE2E1,
UBE2E2, UBE2E3, UBE2F, UBE2F-SCLY, UBE2G1, UBE2G2, UBE2H, UBE2I, UBE2J1, UBE2J2, UBE2K, UBE2L3, UBE2L5, UBE2L6, UBE2M, UBE2N, UBE2O, UBE2Q1, UBE2Q2, UBE2R2, UBE2S, UBE2T, UBE2U, UBE2V1, UBE2V2,
UBE2W, UBE2Z, UBE3A, UBE3B, UBE3C, UBE3D, UBE4A, UBE4B, UBFD1, UBIAD1, UBL3, UBL4A, UBL5, UBL7, UBLCP1, UBN1, UBN2, UBOX5, UBP1, UBQLN1, UBQLN2, UBQLN4, UBQLNL, UBR1, UBR2,
UBR3, UBR4, UBR5, UBR7, UBTD1, UBTD2, UBTF, UBXN1, UBXN10, UBXN11, UBXN2A, UBXN2B, UBXN4, UBXN6, UBXN7, UBXN8, UCHL1, UCHL3, UCHL5, UCK1, UCK2, UCKL1, UCN, UCN2, UCP1,
UCP2, UCP3, UEVLD, UFC1, UFD1, UFL1, UFM1, UFSP1, UFSP2, UGCG, UGDH, UGGT1, UGGT2, UGP2, UGT1A4, UGT1A5, UGT1A6, UGT1A7, UGT1A8, UGT2A3, UGT2B10, UGT2B11, UGT2B15, UGT2B17, UGT2B28,
UGT2B4, UGT2B7, UGT3A2, UGT8, UHMK1, UHRF1, UHRF2, UIMC1, ULBP1, ULBP2, ULBP3, ULK1, ULK2, ULK3, ULK4, UMAD1, UMOD, UMODL1, UMPS, UNC119, UNC119B, UNC13A, UNC13B, UNC13D, UNC45A,
UNC50, UNC5A, UNC5B, UNC5C, UNC5CL, UNC5D, UNC79, UNC80, UNC93B1, UNCX, UNG, UNK, UNKL, UPB1, UPF1, UPF2, UPF3A, UPF3B, UPK1A, UPK2, UPK3A, UPK3B, UPK3BL1, UPP1, UPP2,
UPRT, UQCC1, UQCC2, UQCC3, UQCC4, UQCC5, UQCC6, UQCR10, UQCR11, UQCRB, UQCRC1, UQCRC2, UQCRH, UQCRHL, UQCRQ, URB1, URB2, URGCP, URGCP-MRPS24, URI1, URM1, UROD, UROS, USB1, USE1,
USF1, USF2, USF3, USH1C, USH1G, USH2A, USHBP1, USO1, USP1, USP10, USP11, USP12, USP13, USP14, USP15, USP16, USP18, USP19, USP2, USP20, USP21, USP22, USP24, USP25, USP27X,
USP28, USP3, USP30, USP31, USP32, USP33, USP34, USP35, USP36, USP37, USP38, USP39, USP4, USP40, USP41P, USP42, USP43, USP44, USP45, USP46, USP47, USP48, USP49, USP5, USP51,
USP53, USP54, USP6, USP6NL, USP7, USP8, USP9X, USP9Y, USPL1, UST, UTP11, UTP14A, UTP15, UTP18, UTP20, UTP23, UTP25, UTP3, UTP4, UTP6, UTRN, UTS2B, UTY, UVRAG, UVSSA,
UXS1, UXT, VAC14, VAMP1, VAMP2, VAMP3, VAMP4, VAMP5, VAMP7, VAMP8, VANGL1, VANGL2, VAPA, VAPB, VARS1, VARS2, VASH1, VASH2, VASN, VASP, VAT1, VAT1L, VAV1, VAV2, VAV3,
VAX1, VAX2, VBP1, VCAM1, VCAN, VCF1, VCF2, VCL, VCP, VCPIP1, VCPKMT, VDAC1, VDAC2, VDAC3, VDR, VEGFA, VEGFB, VEGFC, VEGFD, VENTX, VEPH1, VEZF1, VEZT, VGF, VGLL2,
VGLL3, VGLL4, VHL, VILL, VIM, VIP, VIPAS39, VIPR1, VIRMA, VIT, VKORC1, VKORC1L1, VLDLR, VMA12, VMA21, VMA22, VMAC, VMO1, VMP1, VNN2, VNN3P, VOPP1, VPREB3, VPS11, VPS13A,
VPS13B, VPS13C, VPS13D, VPS16, VPS18, VPS25, VPS26A, VPS26B, VPS26C, VPS28, VPS29, VPS33A, VPS33B, VPS35, VPS35L, VPS36, VPS37A, VPS37B, VPS37C, VPS37D, VPS39, VPS41, VPS45, VPS4A, VPS4B,
VPS50, VPS51, VPS52, VPS53, VPS54, VPS72, VPS8, VPS9D1, VRK1, VRK2, VRK3, VRTN, VSIG1, VSIG10, VSIG10L, VSIG10L2, VSIG2, VSIG8, VSIR, VSNL1, VSTM1, VSTM2A, VSTM2L, VSTM4, VSTM5,
VSX1, VTA1, VTCN1, VTI1A, VTI1B, VTN, VWA1, VWA2, VWA3A, VWA3B, VWA5A, VWA5B1, VWA5B2, VWA7, VWA8, VWC2L, VWCE, VWDE, VWF, VXN, WAC, WAPL, WARS1, WARS2, WAS,
WASF1, WASF2, WASF3, WASHC2A, WASHC2C, WASHC3, WASHC4, WASHC5, WASL, WBP1, WBP11, WBP1L, WBP2, WBP2NL, WBP4, WDCP, WDFY1, WDFY2, WDFY3, WDFY4, WDHD1, WDPCP, WDR1, WDR11, WDR12,
WDR13, WDR17, WDR18, WDR19, WDR20, WDR24, WDR25, WDR26, WDR27, WDR3, WDR31, WDR33, WDR35, WDR36, WDR37, WDR38, WDR4, WDR41, WDR43, WDR44, WDR45, WDR45B, WDR46, WDR47, WDR48,
WDR49, WDR5, WDR53, WDR54, WDR55, WDR59, WDR5B, WDR6, WDR62, WDR64, WDR7, WDR70, WDR73, WDR74, WDR75, WDR76, WDR77, WDR81, WDR82, WDR83, WDR83OS, WDR87, WDR88, WDR89, WDR90,
WDR91, WDR93, WDR97, WDSUB1, WDTC1, WEE1, WFDC1, WFDC10A, WFDC12, WFDC2, WFDC3, WFIKKN1, WFIKKN2, WFS1, WHAMM, WHR1, WHRN, WIF1, WIPF1, WIPF2, WIPF3, WIPI1, WIPI2, WIZ, WLS,
WNK1, WNK2, WNK3, WNK4, WNT1, WNT10A, WNT10B, WNT11, WNT16, WNT2, WNT2B, WNT3, WNT4, WNT5A, WNT5B, WNT6, WNT7A, WNT7B, WNT9A, WNT9B, WRAP53, WRAP73, WRN, WRNIP1, WSB1,
WSB2, WSCD1, WSCD2, WT1, WTAP, WTIP, WWC1, WWC2, WWC3, WWOX, WWP1, WWP2, WWTR1, XAB2, XAF1, XBP1, XDH, XIAP, XIRP1, XIRP2, XK, XKR4, XKR5, XKR6, XKR8,
XKR9, XKRX, XPA, XPC, XPNPEP1, XPNPEP2, XPNPEP3, XPO1, XPO4, XPO5, XPO6, XPO7, XPOT, XPR1, XRCC1, XRCC2, XRCC3, XRCC4, XRCC5, XRCC6, XRN1, XRN2, XRRA1, XTBD1, XXYLT1,
XYLB, XYLT1, XYLT2, YAE1, YAF2, YAP1, YARS1, YARS2, YBEY, YBX1, YBX2, YBX3, YDJC, YEATS2, YEATS4, YES1, YIF1A, YIF1B, YIPF1, YIPF2, YIPF3, YIPF4, YIPF5, YIPF6, YIPF7,
YJU2, YJU2B, YKT6, YLPM1, YME1L1, YOD1, YPEL1, YPEL2, YPEL3, YPEL4, YPEL5, YRDC, YTHDC1, YTHDC2, YTHDF1, YTHDF2, YTHDF3, YWHAB, YWHAE, YWHAG, YWHAH, YWHAQ, YWHAZ, YY1, YY1AP1,
ZACN, ZAP70, ZAR1L, ZBBX, ZBED1, ZBED10P, ZBED11, ZBED2, ZBED3, ZBED4, ZBED5, ZBED6, ZBED8, ZBED8L, ZBP1, ZBTB1, ZBTB10, ZBTB11, ZBTB12, ZBTB14, ZBTB16, ZBTB17, ZBTB18, ZBTB2, ZBTB20,
ZBTB21, ZBTB22, ZBTB24, ZBTB25, ZBTB26, ZBTB3, ZBTB32, ZBTB33, ZBTB34, ZBTB35, ZBTB37, ZBTB38, ZBTB39, ZBTB4, ZBTB40, ZBTB41, ZBTB42, ZBTB43, ZBTB44, ZBTB45, ZBTB46, ZBTB47, ZBTB48, ZBTB49, ZBTB5,
ZBTB6, ZBTB7A, ZBTB7B, ZBTB7C, ZBTB8A, ZBTB9, ZC2HC1A, ZC2HC1B, ZC2HC1C, ZC3H10, ZC3H11A, ZC3H11D, ZC3H12A, ZC3H12B, ZC3H12C, ZC3H12D, ZC3H13, ZC3H14, ZC3H15, ZC3H18, ZC3H3, ZC3H4, ZC3H6, ZC3H7A, ZC3H7B,
ZC3H8, ZC3HAV1, ZC3HAV1L, ZC3HC1, ZC4H2, ZCCHC10, ZCCHC12, ZCCHC14, ZCCHC17, ZCCHC18, ZCCHC2, ZCCHC24, ZCCHC4, ZCCHC7, ZCCHC8, ZCCHC9, ZCRB1, ZCWPW1, ZCWPW2, ZDBF2, ZDHHC1, ZDHHC11B, ZDHHC12, ZDHHC13, ZDHHC14,
ZDHHC15, ZDHHC16, ZDHHC17, ZDHHC18, ZDHHC19, ZDHHC2, ZDHHC20, ZDHHC21, ZDHHC23, ZDHHC24, ZDHHC3, ZDHHC4, ZDHHC5, ZDHHC6, ZDHHC7, ZDHHC8, ZDHHC9, ZEB1, ZEB2, ZER1, ZFAND1, ZFAND2A, ZFAND2B, ZFAND3, ZFAND4,
ZFAND5, ZFAND6, ZFAT, ZFC3H1, ZFHX2, ZFHX3, ZFHX4, ZFP1, ZFP14, ZFP2, ZFP28, ZFP3, ZFP30, ZFP36, ZFP36L1, ZFP36L2, ZFP37, ZFP41, ZFP42, ZFP57, ZFP62, ZFP64, ZFP69, ZFP69B, ZFP82,
ZFP90, ZFP91, ZFP91-CNTF, ZFPL1, ZFPM1, ZFPM2, ZFR, ZFR2, ZFTA, ZFTRAF1, ZFX, ZFY, ZFYVE1, ZFYVE16, ZFYVE19, ZFYVE21, ZFYVE26, ZFYVE27, ZFYVE28, ZFYVE9, ZG16, ZG16B, ZGLP1, ZGPAT, ZGRF1,
ZHX1, ZHX1-C8orf76, ZHX2, ZHX3, ZIC1, ZIC2, ZIC4, ZIK1, ZKSCAN1, ZKSCAN2, ZKSCAN3, ZKSCAN4, ZKSCAN5, ZKSCAN7, ZKSCAN8, ZMAT1, ZMAT2, ZMAT3, ZMAT4, ZMAT5, ZMIZ1, ZMIZ2, ZMPSTE24, ZMYM1, ZMYM2,
ZMYM3, ZMYM4, ZMYM5, ZMYM6, ZMYND10, ZMYND11, ZMYND12, ZMYND15, ZMYND19, ZMYND8, ZNF10, ZNF100, ZNF101, ZNF106, ZNF107, ZNF112, ZNF114, ZNF117, ZNF12, ZNF121, ZNF124, ZNF132, ZNF133, ZNF134, ZNF136,
ZNF138, ZNF14, ZNF140, ZNF141, ZNF142, ZNF143, ZNF146, ZNF148, ZNF154, ZNF155, ZNF16, ZNF160, ZNF165, ZNF169, ZNF17, ZNF174, ZNF175, ZNF177, ZNF18, ZNF180, ZNF181, ZNF182, ZNF184, ZNF185, ZNF189,
ZNF19, ZNF195, ZNF197, ZNF2, ZNF20, ZNF200, ZNF202, ZNF205, ZNF207, ZNF211, ZNF212, ZNF213, ZNF214, ZNF215, ZNF217, ZNF219, ZNF22, ZNF221, ZNF222, ZNF223, ZNF224, ZNF225, ZNF226, ZNF227, ZNF229,
ZNF23, ZNF230, ZNF232, ZNF233, ZNF234, ZNF235, ZNF236, ZNF239, ZNF24, ZNF248, ZNF25, ZNF250, ZNF251, ZNF253, ZNF254, ZNF256, ZNF257, ZNF26, ZNF260, ZNF263, ZNF264, ZNF266, ZNF267, ZNF268, ZNF273,
ZNF274, ZNF275, ZNF276, ZNF277, ZNF28, ZNF280A, ZNF280B, ZNF280C, ZNF280D, ZNF281, ZNF282, ZNF283, ZNF284, ZNF285, ZNF286A, ZNF286B, ZNF287, ZNF292, ZNF296, ZNF3, ZNF30, ZNF300, ZNF302, ZNF304, ZNF311,
ZNF316, ZNF317, ZNF318, ZNF319, ZNF32, ZNF320, ZNF321P, ZNF322, ZNF324, ZNF324B, ZNF326, ZNF329, ZNF331, ZNF333, ZNF334, ZNF335, ZNF337, ZNF33A, ZNF33B, ZNF34, ZNF341, ZNF343, ZNF345, ZNF346, ZNF347,
ZNF35, ZNF350, ZNF354A, ZNF354B, ZNF354C, ZNF358, ZNF362, ZNF365, ZNF367, ZNF37A, ZNF382, ZNF383, ZNF384, ZNF385A, ZNF385B, ZNF385C, ZNF391, ZNF394, ZNF395, ZNF396, ZNF397, ZNF398, ZNF404, ZNF407, ZNF408,
ZNF41, ZNF410, ZNF414, ZNF415, ZNF416, ZNF417, ZNF418, ZNF419, ZNF420, ZNF423, ZNF425, ZNF426, ZNF428, ZNF429, ZNF43, ZNF430, ZNF431, ZNF432, ZNF433, ZNF436, ZNF438, ZNF439, ZNF44, ZNF440, ZNF441,
ZNF442, ZNF443, ZNF444, ZNF445, ZNF446, ZNF449, ZNF45, ZNF451, ZNF460, ZNF461, ZNF462, ZNF468, ZNF469, ZNF470, ZNF471, ZNF473, ZNF474, ZNF48, ZNF480, ZNF483, ZNF484, ZNF485, ZNF486, ZNF487, ZNF488,
ZNF490, ZNF491, ZNF493, ZNF496, ZNF497, ZNF500, ZNF501, ZNF502, ZNF503, ZNF506, ZNF507, ZNF510, ZNF511, ZNF511-PRAP1, ZNF512, ZNF512B, ZNF513, ZNF514, ZNF516, ZNF517, ZNF518A, ZNF518B, ZNF519, ZNF521, ZNF524,
ZNF525, ZNF526, ZNF527, ZNF528, ZNF529, ZNF530, ZNF532, ZNF536, ZNF540, ZNF543, ZNF544, ZNF546, ZNF547, ZNF548, ZNF549, ZNF550, ZNF551, ZNF552, ZNF554, ZNF555, ZNF556, ZNF557, ZNF558, ZNF559, ZNF560,
ZNF561, ZNF562, ZNF563, ZNF564, ZNF565, ZNF566, ZNF567, ZNF568, ZNF569, ZNF57, ZNF570, ZNF571, ZNF572, ZNF573, ZNF574, ZNF575, ZNF576, ZNF577, ZNF578, ZNF579, ZNF580, ZNF581, ZNF582, ZNF583, ZNF584,
ZNF585A, ZNF585B, ZNF586, ZNF587, ZNF587B, ZNF589, ZNF592, ZNF593, ZNF594, ZNF595, ZNF596, ZNF597, ZNF598, ZNF599, ZNF600, ZNF605, ZNF606, ZNF607, ZNF608, ZNF609, ZNF610, ZNF611, ZNF613, ZNF614, ZNF615,
ZNF616, ZNF618, ZNF619, ZNF620, ZNF621, ZNF622, ZNF623, ZNF624, ZNF625, ZNF625-ZNF20, ZNF626, ZNF627, ZNF628, ZNF629, ZNF630, ZNF638, ZNF639, ZNF641, ZNF644, ZNF646, ZNF649, ZNF652, ZNF653, ZNF654, ZNF655,
ZNF658, ZNF66, ZNF660, ZNF664, ZNF665, ZNF667, ZNF668, ZNF669, ZNF670, ZNF670-ZNF695, ZNF671, ZNF672, ZNF674, ZNF675, ZNF677, ZNF678, ZNF680, ZNF681, ZNF682, ZNF683, ZNF684, ZNF687, ZNF688, ZNF689, ZNF69,
ZNF691, ZNF692, ZNF695, ZNF696, ZNF697, ZNF699, ZNF7, ZNF70, ZNF700, ZNF701, ZNF703, ZNF704, ZNF705A, ZNF705EP, ZNF706, ZNF707, ZNF708, ZNF709, ZNF71, ZNF710, ZNF711, ZNF713, ZNF714, ZNF716, ZNF717,
ZNF718, ZNF721, ZNF724, ZNF726, ZNF732, ZNF736, ZNF737, ZNF738, ZNF74, ZNF740, ZNF746, ZNF747, ZNF749, ZNF750, ZNF75A, ZNF75D, ZNF76, ZNF761, ZNF763, ZNF764, ZNF765, ZNF766, ZNF768, ZNF77, ZNF770,
ZNF771, ZNF772, ZNF773, ZNF774, ZNF775, ZNF776, ZNF777, ZNF778, ZNF780A, ZNF780B, ZNF781, ZNF782, ZNF783, ZNF784, ZNF785, ZNF786, ZNF787, ZNF788P, ZNF789, ZNF79, ZNF790, ZNF791, ZNF792, ZNF793, ZNF799,
ZNF8, ZNF800, ZNF804A, ZNF804B, ZNF805, ZNF808, ZNF81, ZNF813, ZNF814, ZNF816, ZNF821, ZNF823, ZNF827, ZNF829, ZNF83, ZNF830, ZNF831, ZNF836, ZNF837, ZNF839, ZNF84, ZNF841, ZNF843, ZNF844, ZNF845,
ZNF846, ZNF85, ZNF850, ZNF852, ZNF860, ZNF862, ZNF865, ZNF875, ZNF878, ZNF879, ZNF880, ZNF888, ZNF891, ZNF90, ZNF91, ZNF92, ZNF93, ZNFX1, ZNG1A, ZNG1B, ZNG1C, ZNG1E, ZNG1F, ZNHIT1, ZNHIT2,
ZNHIT3, ZNHIT6, ZNRD2, ZNRF1, ZNRF2, ZNRF3, ZP1, ZP3, ZPBP, ZPLD1, ZPR1, ZRANB2, ZRANB3, ZRSR2, ZSCAN10, ZSCAN12, ZSCAN16, ZSCAN18, ZSCAN2, ZSCAN20, ZSCAN21, ZSCAN22, ZSCAN23, ZSCAN25, ZSCAN26,
ZSCAN29, ZSCAN30, ZSCAN31, ZSCAN32, ZSCAN5A, ZSCAN5B, ZSCAN9, ZSWIM1, ZSWIM2, ZSWIM3, ZSWIM4, ZSWIM5, ZSWIM6, ZSWIM7, ZSWIM8, ZSWIM9, ZUP1, ZW10, ZWILCH, ZWINT, ZXDA, ZXDB, ZXDC, ZYG11B, ZYX,
ZZEF1, ZZZ3
